Organism: Homo sapiens
Source: Harmonizome dataset DisGeNET Gene-Disease Associations
Set type: disease
Association: gene-disease associations curated from genetic association studies
Measurement: genetic association by data aggregation from genome-wide association and other genetic association studies

Genes (108):
ACADVL AIRE AR ARMC5 ARR3 ATP7B AVP AVPR1A AVPR2 BCL2 BRD2 C4A C4B C4B_2 CACNA1D CAPN10 CASR CDH23 CFC1 CGA CGB3 CGB5 CGB8 CHST3 COASY
CRH CRYGD CXADR CYP11A1 CYP11B1 CYP11B2 CYP17A1 CYP19A1 CYP21A2 CYP2B6 CYP2C19 CYP3A4 CYP3A7 CYP4F3 DKK1 ENPEP EYS FH FPR2 GH1 GIP GLO1 GML GNRH1 GRB7
HADHA HLA-A HLA-B HLA-DOA HLA-DRB1 HSD11B2 HSD17B1 HSD17B6 HSD3B1 HSD3B2 HTR4 IDS IGF2 IRS1 KCNJ5 LEP MC2R MDH2 MEN1 NR0B1 NR1I2 NR1I3 NR3C1 NR3C2 OTOA
PDE11A PDE8B POMC POR PPIG PRKACA PRKACB PRKAR1A PROP1 RBM45 REN SCO2 SDHB SDHD SERPINA1 SPG7 SRY STAR SULT2A1 TBC1D24 TGM5 TNC TNFRSF11B TNFRSF1B TNFSF11
TNXB TP53 TRIM13 TRIM27 TWIST1 TXNRD1 USP8 VWF

Gene list: Congenital Adrenal Hyperplasia
A steroid inherited metabolic disorder that is characterized by adrenal insufficiency and variable degrees of hyper or hypo androgeny manifestations resulting from steroidogenic enzyme deficiency. (Human Disease Ontology, DOID_0050811)
Link: https://www.disgenet.org/browser/0/1/0/C2936858
